Organism: Danio rerio
Source: Alliance of Genome Resources curated wild-type expression (part 4 of 5)
Aspect: zebrafish anatomy

Genes expressed here, continued:
- lbr: (Pharyngula:Prim-15, RNA in situ); (Pharyngula:Prim-25, RNA in situ)
- agtpbp1: (Hatching:Long-pec, RNA in situ) PMID:24743595
- mtfr2: (Segmentation:20-25 somites, RNA in situ); (Segmentation:26+ somites, RNA in situ); 1 more
- lamb1b: (Pharyngula:Prim-5, RNA in situ) PMID:21246659; (Larval:Protruding-mouth, RNA in situ) PMID:21246659; 1 more
- zgc:100846: (Adult, RT-PCR) PMID:23720273
- adora2ab (adenosine A2a receptor b): (Pharyngula:Prim-5, RNA in situ) PMID:19070682; (Larval:Protruding-mouth, RNA in situ) PMID:30943395; 1 more
- rab11ba: (Hatching:Long-pec, RNA in situ) PMID:31884948
- rfx4 (regulatory factor X, 4): (Pharyngula:Prim-5, RNA in situ) PMID:18065431; (Pharyngula:Prim-5, RNA in situ)
- crabp1b: (Pharyngula:Prim-25, RNA in situ) PMID:16008556; (Hatching:Long-pec, RNA in situ) PMID:16008556; 1 more
- nr5a2: (Pharyngula:Prim-5, RNA in situ); (Segmentation:26+ somites, RNA in situ); 7 more
- aopep: (Pharyngula:Prim-25, RNA in situ); (Segmentation:20-25 somites, RNA in situ); 3 more
- adarb1b (adenosine deaminase RNA specific B1b): (Hatching:Long-pec, RNA in situ) PMID:26637167
- slc1a3a: (Hatching:Long-pec, RNA in situ); (Hatching:Long-pec, RNA in situ) PMID:27143125; 4 more
- drd2a: (Hatching:Long-pec, RNA in situ) PMID:15188433; (Pharyngula:Prim-25, RNA in situ) PMID:15188433
- cdca7a: (Segmentation:20-25 somites, RNA in situ); (Segmentation:26+ somites, RNA in situ); 1 more
- dlg1a: (Pharyngula:Prim-25, RNA in situ); (Segmentation:20-25 somites, RNA in situ); 4 more
- gal: (Pharyngula:Prim-15, immunohistochemistry) PMID:22522977; (Hatching:Long-pec, immunohistochemistry) PMID:22522977; 2 more
- septin5a: (Pharyngula:Prim-5, RNA in situ) PMID:28261064
- rasgef1ba: (Segmentation:20-25 somites, RNA in situ); (Segmentation:26+ somites, RNA in situ); 1 more
- qkia: (Pharyngula:Prim-15, RNA in situ); (Pharyngula:Prim-25, RNA in situ)
- mab21l2: (Pharyngula:Prim-25, RNA in situ); (Pharyngula:Prim-5, RNA in situ) PMID:25719200; 5 more
- zp2.6: (Segmentation:20-25 somites, RNA in situ); (Segmentation:26+ somites, RNA in situ); 1 more
- slc17a6a: (Pharyngula:Prim-5, RNA in situ) PMID:18761336; (Pharyngula:Prim-5, RNA in situ) PMID:26896392
- htr1ab: (Hatching:Long-pec, RNA in situ) PMID:27703173; (Pharyngula:Prim-25, RNA in situ) PMID:27703173
- cadm3: (Pharyngula:Prim-25, RNA in situ); (Segmentation:26+ somites, RNA in situ); 5 more
- hoxb1b: (Hatching:Long-pec, RNA in situ); (Segmentation:26+ somites, RNA in situ); 7 more
- kdm5bb: (Segmentation:20-25 somites, RNA in situ); (Segmentation:26+ somites, RNA in situ); 1 more
- msx3: (Pharyngula:Prim-5, RNA in situ) PMID:17994542; (Pharyngula:Prim-5, RNA in situ) PMID:18062957; 1 more
- ccne1: (Adult, RT-PCR) PMID:24465396
- cyp26a1: (Segmentation:26+ somites, RNA in situ); (Segmentation:20-25 somites, RNA in situ); 5 more
- vasna: (Pharyngula:Prim-15, RNA in situ) PMID:16125671; (Hatching:Pec-fin, RNA in situ) PMID:16125671; 2 more
- pkd2l1: (Pharyngula:Prim-5, RNA in situ) PMID:28271061; (Adult, RNA in situ) PMID:24834029; 9 more
- hoxc6a: (Segmentation:26+ somites, RNA in situ); (Segmentation:20-25 somites, RNA in situ); 7 more
- dld: (Hatching:Long-pec, RNA in situ) PMID:23353550; (Hatching:Long-pec, RNA in situ) PMID:18627107; 3 more
- vamp1a: (Pharyngula:Prim-15, RNA in situ); (Pharyngula:Prim-5, RNA in situ); 6 more
- lhx1b: (Pharyngula:Prim-5, RNA in situ) PMID:9264264
- rxraa: (Larval:Day 5, RNA in situ); (Segmentation:20-25 somites, RNA in situ); 7 more
- homeza: (Pharyngula:Prim-25, RNA in situ) PMID:38850245; (Pharyngula:Prim-5, RNA in situ) PMID:38850245
- lfng: (Pharyngula:Prim-5, RNA in situ)
- tspan7: (Pharyngula:Prim-5, RNA in situ); (Pharyngula:Prim-25, RNA in situ); 3 more
- hs6st1b: (Pharyngula:Prim-5, RNA in situ) PMID:17075883
- daw1: (Hatching:Long-pec, RNA in situ); (Segmentation:26+ somites, RNA in situ); 5 more
- frzb: (Pharyngula:High-pec, RNA in situ); (Hatching:Long-pec, RNA in situ)
- anxa13l: (Pharyngula:Prim-5, RNA in situ); (Pharyngula:Prim-15, RNA in situ); 3 more
- amer1: (Adult, RT-PCR) PMID:31290212
- swap70b: (Larval:Day 4, RNA in situ) PMID:20549738; (Hatching:Long-pec, RNA in situ) PMID:21875669; 1 more
- icn: (Hatching:Long-pec, RNA-seq) PMID:41650465
- mcrs1: (Pharyngula:Prim-15, RNA in situ) PMID:27263857
- cadm2a: (Hatching:Long-pec, immunohistochemistry) PMID:21456004; (Pharyngula:Prim-5, RNA in situ) PMID:18095341
- lbx2: (Pharyngula:Prim-5, RNA in situ) PMID:34411410; (Pharyngula:Prim-15, RNA in situ) PMID:34411410
- glrba: (Hatching:Long-pec, RNA in situ) PMID:30323738
- spock3: (Pharyngula:Prim-15, RNA in situ); (Pharyngula:Prim-25, RNA in situ)
- wu:fc24e06: (Hatching:Long-pec, RNA in situ); (Pharyngula:Prim-5, RNA in situ)
- syn3 (synapsin III): (Larval:Protruding-mouth, RNA in situ) PMID:25239370; (Pharyngula:Prim-15, RNA in situ) PMID:25239370
- sema4e: (Pharyngula:Prim-5, RNA in situ) PMID:9867349
- ntn1a: (Pharyngula:Prim-15, RNA in situ) PMID:15890329; (Pharyngula:Prim-15, RNA in situ) PMID:21828101; 3 more
- hoxa11b: (Segmentation:20-25 somites, RNA in situ); (Pharyngula:Prim-5, RNA in situ); 5 more
- rarga: (Pharyngula:Prim-5, RNA in situ) PMID:17195188; (Pharyngula:Prim-5, RNA in situ); 4 more
- atp6v0cb: (Larval:Protruding-mouth, RNA in situ); (Pharyngula:Prim-25, RNA in situ); 2 more
- her4.2: (Pharyngula:Prim-5, RNA in situ); (Segmentation:26+ somites, RNA in situ); 5 more
- nutf2l: (Pharyngula:Prim-5, RNA in situ); (Segmentation:26+ somites, RNA in situ); 1 more
- slc32a1: (Pharyngula:Prim-15, RNA in situ) PMID:34411410; (Pharyngula:Prim-5, RNA in situ) PMID:34411410; 2 more
- zc4h2: (Pharyngula:Prim-5, RNA in situ) PMID:23623388; (Hatching:Long-pec, RNA in situ) PMID:23623388
- gsx2: (Pharyngula:Prim-5, RNA in situ) PMID:36184733
- gria3a: (Pharyngula:Prim-5, RNA in situ) PMID:18224707; (Hatching:Long-pec, RNA in situ) PMID:18224707; 1 more
- mir218a-1: (Larval:Protruding-mouth, RNA in situ) PMID:21385766
- ankrd45: (Pharyngula:Prim-25, RNA in situ); (Pharyngula:Prim-15, RNA in situ)
- chd8: (Pharyngula:Prim-5, RNA in situ) PMID:24998929
- wls: (Segmentation:26+ somites, RNA in situ); (Segmentation:20-25 somites, RNA in situ); 5 more
- yap1 (Yes1 associated transcriptional regulator): (Hatching:Long-pec, RNA in situ); (Adult, immunohistochemistry) PMID:33609461; 3 more
- drd4a: (Adult, RNA in situ) PMID:23707737; (Pharyngula:Prim-5, RNA in situ) PMID:16764679
- prickle2b: (Pharyngula:Prim-25, RNA in situ); (Segmentation:26+ somites, RNA in situ); 5 more
- sb:cb176: (Pharyngula:Prim-5, RNA in situ); (Segmentation:20-25 somites, RNA in situ); 1 more
- dpysl2b: (Pharyngula:Prim-5, RNA in situ) PMID:15922676; (Pharyngula:Prim-5, RNA in situ) PMID:22898304
- trim33: (Pharyngula:Prim-5, RNA in situ)
- stra6: (Segmentation:26+ somites, RNA in situ); (Pharyngula:Prim-5, RNA in situ); 1 more
- irx4a: (Pharyngula:Prim-15, RNA in situ); (Hatching:Long-pec, RNA in situ); 3 more
- tube1: (Pharyngula:Prim-5, RNA in situ); (Segmentation:26+ somites, RNA in situ); 3 more
- nptx1l: (Segmentation:26+ somites, RNA in situ); (Pharyngula:Prim-5, RNA in situ); 5 more
- zgc:113531 (zgc:113531): (Segmentation:20-25 somites, RNA in situ); (Pharyngula:Prim-5, RNA in situ); 5 more
- prokr1a: (Pharyngula:Prim-5, RNA in situ) PMID:28648499
- nav3: (Pharyngula:High-pec, RNA in situ); (Pharyngula:Prim-25, RNA in situ); 2 more
- znf513a: (Pharyngula:High-pec, RNA in situ); (Hatching:Long-pec, RNA in situ)
- guk1a: (Segmentation:26+ somites, RNA in situ); (Segmentation:20-25 somites, RNA in situ); 1 more
- cdk5: (Pharyngula:Prim-5, RNA in situ) PMID:22898304; (Pharyngula:Prim-5, RNA in situ) PMID:23929741; 1 more
- im:7136316: (Pharyngula:Prim-5, RNA in situ); (Segmentation:26+ somites, RNA in situ); 5 more
- prkcq: (Larval:Day 6, immunohistochemistry) PMID:17403595
- stm: (Segmentation:26+ somites, RNA in situ); (Pharyngula:Prim-5, RNA in situ); 1 more
- sb:cb743: (Segmentation:20-25 somites, RNA in situ); (Pharyngula:Prim-5, RNA in situ); 1 more
- anp32b (acidic nuclear phosphoprotein 32 family member B): (Pharyngula:Prim-15, RNA in situ); (Pharyngula:Prim-25, RNA in situ)
- lgi2a: (Pharyngula:Prim-5, RNA in situ) PMID:16014869
- mir10c: (Hatching:Long-pec, RNA in situ) PMID:18167555; (Hatching:Long-pec, RNA in situ) PMID:16736008; 3 more
- sfrp2: (Pharyngula:Prim-15, RNA in situ); (Segmentation:20-25 somites, RNA in situ); 6 more
- elmo1: (Pharyngula:Prim-5, RNA in situ) PMID:20466982
- sdcbp2: (Adult, RNA in situ) PMID:23607754; (Adult, RT-PCR) PMID:23607754
- edn1: (Segmentation:26+ somites, RNA in situ); (Segmentation:20-25 somites, RNA in situ); 1 more
- ivns1abpb: (Pharyngula:Prim-5, RNA in situ) PMID:38850245; (Pharyngula:Prim-25, RNA in situ) PMID:38850245
- drd2b: (Pharyngula:Prim-25, RNA in situ) PMID:15188433; (Pharyngula:Prim-5, RNA in situ) PMID:15188433; 1 more
- txnrd3: (Segmentation:26+ somites, RNA in situ); (Segmentation:20-25 somites, RNA in situ); 1 more
- cdon: (Pharyngula:Prim-25, RNA in situ); (Pharyngula:Prim-5, RNA in situ) PMID:21115611; 6 more
- cadm1a: (Pharyngula:Prim-5, RNA in situ) PMID:18095341
- mdkb: (Segmentation:20-25 somites, RNA in situ); (Pharyngula:Prim-5, RNA in situ); 3 more
- im:7157867: (Pharyngula:Prim-25, RNA in situ); (Segmentation:20-25 somites, RNA in situ); 3 more
- pak5: (Larval:Protruding-mouth, RNA in situ) PMID:17573532
- neflb: (Hatching:Pec-fin, RNA in situ) PMID:30569449; (Pharyngula:Prim-25, RNA in situ) PMID:30569449; 3 more
- hspa4l: (Pharyngula:Prim-5, RNA in situ)
- stc1l: (Adult, RNA in situ) PMID:27811277
- gria4b (glutamate ionotropic receptor AMPA type subunit 4b): (Pharyngula:Prim-5, RNA in situ) PMID:18224707; (Hatching:Long-pec, RNA in situ) PMID:18224707; 1 more
- fat1a: (Hatching:Long-pec, RNA in situ) PMID:15749076
- im:7159036: (Pharyngula:Prim-5, RNA in situ); (Segmentation:26+ somites, RNA in situ); 1 more
- m6pr: (Pharyngula:Prim-5, RNA in situ) PMID:16411117
- ndst3: (Pharyngula:Prim-5, RNA in situ) PMID:25767878; (Pharyngula:Prim-5, RNA in situ) PMID:36503154; 3 more
- plxna2: (Larval:Protruding-mouth, RNA in situ) PMID:32406957
- hpca: (Segmentation:20-25 somites, RNA in situ); (Segmentation:26+ somites, RNA in situ); 1 more
- lum: (Hatching:Long-pec, RNA in situ) PMID:20551313
- sh2d3cb: (Pharyngula:Prim-5, RNA in situ); (Segmentation:20-25 somites, RNA in situ); 4 more
- kcnf1a: (Hatching:Long-pec, RNA in situ); (Pharyngula:Prim-5, RNA in situ); 5 more
- spon1a: (Pharyngula:Prim-5, RNA in situ) PMID:9441663
- calca: (Segmentation:20-25 somites, RNA in situ); (Pharyngula:Prim-5, RNA in situ); 1 more
- prpf4: (Pharyngula:Prim-5, RNA in situ) PMID:30174136
- pou3f1: (Pharyngula:Prim-25, RNA in situ); (Pharyngula:Prim-5, RNA in situ)
- slc30a2: (Pharyngula:Prim-5, RNA in situ); (Segmentation:20-25 somites, RNA in situ); 1 more
- gbx1: (Segmentation:26+ somites, RNA in situ); (Hatching:Long-pec, RNA in situ); 5 more
- scn5lab: (Pharyngula:Prim-15, RNA in situ) PMID:16615064; (Hatching:Long-pec, RNA in situ) PMID:20339120
- tnika: (Segmentation:26+ somites, RNA in situ); (Segmentation:20-25 somites, RNA in situ); 1 more
- wnt5b: (Pharyngula:Prim-5, RNA in situ); (Segmentation:20-25 somites, RNA in situ); 3 more
- fgf8a: (Pharyngula:Prim-5, RNA in situ); (Segmentation:26+ somites, RNA in situ); 1 more
- adora2b: (Hatching:Long-pec, RNA in situ) PMID:19070682; (Pharyngula:Prim-25, RNA in situ) PMID:19070682; 1 more
- spout1: (Segmentation:20-25 somites, RNA in situ); (Pharyngula:Prim-5, RNA in situ); 5 more
- glud1a: (Pharyngula:Prim-25, RNA in situ); (Pharyngula:Prim-5, RNA in situ); 3 more
- harbi2: (Adult, RT-PCR) PMID:24465396
- atic: (Pharyngula:Prim-5, RNA in situ); (Segmentation:26+ somites, RNA in situ); 1 more
- chd7: (Larval:Protruding-mouth, RNA in situ) PMID:37686337; (Hatching:Long-pec, RNA in situ) PMID:37686337
- l1camb: (Larval:Days 7-13, western) PMID:28070857; (Adult, RNA in situ) PMID:16098761; 1 more
- si:dkey-204f11.66p: (Segmentation:26+ somites, RNA in situ); (Pharyngula:Prim-25, RNA in situ); 3 more
- gja3: (Adult, RT-PCR) PMID:18649188
- rab27a: (Pharyngula:Prim-5, RNA in situ) PMID:26420894
- pou3f3a: (Pharyngula:Prim-5, RNA in situ) PMID:9016656; (Pharyngula:Prim-5, RNA in situ); 2 more
- im:7153388: (Segmentation:20-25 somites, RNA in situ); (Segmentation:26+ somites, RNA in situ); 1 more
- cdh2: (Pharyngula:Prim-5, RNA in situ) PMID:15532058
- adarb2: (Hatching:Long-pec, RNA in situ) PMID:26637167
- htr1b: (Hatching:Long-pec, RNA in situ) PMID:27703173; (Pharyngula:Prim-25, RNA in situ) PMID:27703173
- syt11a: (Segmentation:20-25 somites, RNA in situ); (Pharyngula:Prim-25, RNA in situ); 3 more
- zfhx3b (zinc finger homeobox 3b): (Pharyngula:Prim-5, RNA in situ) PMID:38850245; (Pharyngula:Prim-25, RNA in situ) PMID:38850245; 1 more
- dlb (deltaB): (Pharyngula:Prim-15, RNA in situ); (Segmentation:20-25 somites, RNA in situ); 4 more
- ldha: (Pharyngula:Prim-5, RNA in situ) PMID:29913146
- hoxd3a: (Pharyngula:Prim-5, RNA in situ); (Segmentation:26+ somites, RNA in situ); 3 more
- btg2: (Pharyngula:Prim-5, RNA in situ); (Segmentation:20-25 somites, RNA in situ); 1 more
- scg3 (secretogranin III): (Segmentation:26+ somites, RNA in situ); (Pharyngula:Prim-5, RNA in situ); 1 more
- mid1ip1b: (Pharyngula:Prim-5, RNA in situ); (Larval:Day 4, RNA in situ) PMID:20549738; 2 more
- rab6bb: (Pharyngula:Prim-25, RNA in situ); (Pharyngula:Prim-15, RNA in situ); 6 more
- efna3b: (Pharyngula:Prim-15, RNA in situ); (Pharyngula:Prim-25, RNA in situ); 2 more
- aldh1l1: (Adult, RT-PCR) PMID:24747731
- syn1: (Pharyngula:Prim-15, RNA in situ) PMID:25239370; (Pharyngula:Prim-5, RNA in situ) PMID:25239370
- spag6: (Pharyngula:Prim-5, RNA in situ); (Segmentation:26+ somites, RNA in situ); 1 more
- tmem163b: (Hatching:Long-pec, RNA in situ) PMID:35455965
- prdm12b: (Pharyngula:Prim-5, RNA in situ) PMID:30813944; (Segmentation:26+ somites, RNA in situ); 10 more
- tgfb1a: (Adult, RT-PCR) PMID:24465396
- crabp2b: (Hatching:Long-pec, RNA in situ); (Pharyngula:Prim-15, RNA in situ); 7 more
- sb:cb188: (Pharyngula:Prim-5, RNA in situ); (Pharyngula:Prim-15, RNA in situ); 3 more
- foxo6b: (Pharyngula:Prim-25, RNA in situ) PMID:28154937
- slitrk2: (Larval:Protruding-mouth, RNA in situ) PMID:24123428
- coro1b: (Pharyngula:Prim-5, RNA in situ); (Segmentation:26+ somites, RNA in situ); 1 more
- csdc2a: (Pharyngula:Prim-25, RNA in situ); (Pharyngula:Prim-5, RNA in situ); 3 more
- endouc: (Pharyngula:Prim-5, RNA in situ) PMID:28610924; (Larval:Day 4, RNA in situ) PMID:28610924; 3 more
- met: (Segmentation:26+ somites, RNA in situ); (Segmentation:20-25 somites, RNA in situ); 3 more
- robo4: (Segmentation:20-25 somites, RNA in situ); (Pharyngula:Prim-5, RNA in situ) PMID:21730073; 6 more
- pkd1b: (Pharyngula:Prim-25, RNA in situ) PMID:28271061; (Larval:Day 5, RNA in situ) PMID:28271061; 4 more
- uts2r3: (Adult, RT-PCR) PMID:36736605
- sb:cb81: (Segmentation:20-25 somites, RNA in situ); (Pharyngula:Prim-5, RNA in situ); 5 more
- penka (proenkephalin a): (Pharyngula:Prim-5, RNA in situ); (Pharyngula:Prim-15, RNA in situ); 3 more
- raraa (retinoic acid receptor, alpha a): (Pharyngula:Prim-5, RNA in situ) PMID:17195188; (Pharyngula:Prim-5, RNA in situ); 8 more
- dnajc5aa: (Segmentation:26+ somites, RNA in situ); (Segmentation:20-25 somites, RNA in situ); 5 more
- cdk5r1b: (Pharyngula:Prim-15, RNA in situ); (Segmentation:20-25 somites, RNA in situ); 3 more
- rtn1b: (Adult, RT-PCR) PMID:15858203
- btg1: (Segmentation:20-25 somites, RNA in situ); (Pharyngula:Prim-5, RNA in situ); 1 more
- mbpb (myelin basic protein b): (Larval:Day 4, RNA in situ) PMID:29946237
- sarm1: (Larval:Day 5, RNA in situ) PMID:37091921
- spp1: (Adult, RT-PCR) PMID:24465396
- plp1a: (Larval:Day 5, RNA in situ) PMID:22773753; (Larval:Day 4, RNA in situ) PMID:26538655; 12 more
- cadm2b (cell adhesion molecule 2b): (Pharyngula:Prim-5, RNA in situ) PMID:18095341
- sh2b3: (Larval:Day 4, RNA in situ) PMID:40915553; (Larval:Day 5, RNA in situ) PMID:40915553
- fzd7b: (Hatching:Long-pec, RNA in situ) PMID:32312952
- col15a1b: (Pharyngula:High-pec, RNA in situ); (Pharyngula:Prim-15, RNA in situ); 2 more
- opcml: (Segmentation:26+ somites, RNA in situ); (Hatching:Long-pec, RNA in situ); 5 more
- gria2b: (Larval:Protruding-mouth, RNA in situ) PMID:18224707
- hmgb3a: (Pharyngula:Prim-5, RNA in situ) PMID:20804857
- scube2: (Hatching:Long-pec, RNA in situ) PMID:15660164; (Pharyngula:Prim-5, RNA in situ) PMID:15660164; 1 more
- raly: (Pharyngula:Prim-25, RNA in situ); (Pharyngula:Prim-15, RNA in situ); 2 more
- puf60a: (Pharyngula:Prim-25, RNA in situ)
- hoxb8a: (Hatching:Long-pec, RNA in situ); (Segmentation:26+ somites, RNA in situ); 5 more
- sh3gl2a: (Segmentation:26+ somites, RNA in situ); (Pharyngula:Prim-5, RNA in situ); 5 more
- slc18a3a: (Larval:Day 5, RNA in situ) PMID:24327734; (Larval:Day 6, RNA in situ) PMID:32948826
- bokb: (Segmentation:26+ somites, RNA in situ); (Pharyngula:Prim-5, RNA in situ); 3 more
- mcm4: (Pharyngula:Prim-15, RNA in situ); (Pharyngula:Prim-25, RNA in situ)
- lima1a: (Hatching:Long-pec, RNA in situ); (Pharyngula:High-pec, RNA in situ)
- cfap20 (cilia and flagella associated protein 20): (Segmentation:26+ somites, RNA in situ); (Segmentation:20-25 somites, RNA in situ); 1 more
- greb1: (Pharyngula:Prim-5, RNA in situ); (Segmentation:20-25 somites, RNA in situ); 3 more
- grin2db: (Pharyngula:Prim-5, RNA in situ) PMID:16123982; (Hatching:Long-pec, RNA in situ) PMID:16123982
- gng2: (Pharyngula:Prim-5, RNA in situ) PMID:16537812
- akt1: (Pharyngula:Prim-5, RNA in situ) PMID:23342113
- prkcz: (Larval:Days 7-13, western) PMID:17403595; (Hatching:Long-pec, immunohistochemistry) PMID:17403595; 1 more
- wu:fb17b07: (Pharyngula:Prim-5, RNA in situ)
- akap12b: (Pharyngula:Prim-15, RNA in situ); (Pharyngula:Prim-25, RNA in situ); 3 more
- her13: (Pharyngula:Prim-5, RNA in situ)
- drd4b: (Pharyngula:Prim-25, RNA in situ) PMID:16764679; (Pharyngula:Prim-5, RNA in situ) PMID:16764679
- dnmt1: (Segmentation:26+ somites, RNA in situ); (Segmentation:20-25 somites, RNA in situ); 3 more
- ptx3a: (Pharyngula:Prim-15, RNA in situ); (Pharyngula:Prim-25, RNA in situ)
- cacnb4b: (Larval:Protruding-mouth, RNA in situ) PMID:19035348; (Pharyngula:Prim-5, RNA in situ) PMID:19035348
- adka: (Pharyngula:Prim-5, RNA in situ); (Pharyngula:Prim-15, RNA in situ); 3 more
- sall1a (spalt-like transcription factor 1a): (Segmentation:20-25 somites, RNA in situ); (Pharyngula:High-pec, RNA in situ); 8 more
- kcnip3b: (Pharyngula:Prim-25, RNA in situ); (Pharyngula:Prim-5, RNA in situ); 3 more
- tcf7l1b (transcription factor 7 like 1b): (Pharyngula:Prim-5, RNA in situ) PMID:19176587; (Pharyngula:Prim-5, RNA in situ) PMID:18062957; 1 more
- rgmd: (Pharyngula:Prim-15, RNA in situ); (Segmentation:26+ somites, RNA in situ); 3 more
- elovl2: (Larval:Day 4, RNA in situ) PMID:39608569
- im:7138733 (im:7138733): (Pharyngula:Prim-5, RNA in situ); (Segmentation:26+ somites, RNA in situ); 1 more
- sb:eu956: (Pharyngula:Prim-25, RNA in situ); (Pharyngula:Prim-15, RNA in situ)
- ptmaa: (Hatching:Long-pec, RNA in situ) PMID:18351673; (Pharyngula:Prim-5, RNA in situ) PMID:18351673
- olfm1a: (Pharyngula:Prim-15, RNA in situ) PMID:17681890; (Pharyngula:Prim-5, RNA in situ) PMID:17681890
- lhx3: (Pharyngula:Prim-5, RNA in situ); (Pharyngula:Prim-5, immunohistochemistry) PMID:9441677; 6 more
- bbc3: (Pharyngula:Prim-5, RNA in situ) PMID:21252910
- sod1: (Adult, western) PMID:20504969
- amer2 (APC membrane recruitment protein 2): (Adult, RT-PCR) PMID:31290212
- mir10d: (Larval:Protruding-mouth, RT-PCR) PMID:18167555; (Hatching:Long-pec, RNA in situ) PMID:16736008
- gpc1b: (Pharyngula:Prim-15, RNA in situ); (Pharyngula:Prim-25, RNA in situ)
- slc6a4a: (Larval:Day 6, RT-PCR) PMID:17761399
- cntn1a: (Adult, RT-PCR) PMID:15691716; (Pharyngula:Prim-25, RNA in situ); 6 more
- mir217-1: (Larval:Days 7-13, RNA in situ) PMID:15919954
- csrnp1b: (Pharyngula:Prim-15, RNA in situ); (Pharyngula:Prim-25, RNA in situ)
- nfybb (nuclear transcription factor Y, beta b): (Pharyngula:Prim-5, RNA in situ) PMID:19442608; (Larval:Days 7-13, RNA in situ) PMID:19442608; 1 more
- dla: (Pharyngula:Prim-15, RNA in situ); (Hatching:Long-pec, RNA in situ) PMID:18627107; 12 more
- pax7a: (Pharyngula:Prim-5, RNA in situ) PMID:24595292; (Pharyngula:Prim-5, RNA in situ) PMID:21115611; 3 more
- nf1a: (Hatching:Long-pec, RNA in situ) PMID:19966217; (Pharyngula:Prim-5, RNA in situ) PMID:19966217
- cenpw: (Pharyngula:Prim-5, RNA in situ) PMID:21838932
- plcl1: (Larval:Day 4, RNA in situ) PMID:20549738
- fzd8a (frizzled class receptor 8a): (Pharyngula:Prim-5, RNA in situ) PMID:18924237; (Pharyngula:Prim-5, RNA in situ); 8 more
- efna5a: (Pharyngula:High-pec, RNA in situ); (Segmentation:26+ somites, RNA in situ); 3 more
- ift122: (Segmentation:20-25 somites, RNA in situ); (Pharyngula:Prim-15, RNA in situ); 3 more
- tenm3: (Pharyngula:High-pec, RNA in situ); (Pharyngula:Prim-25, RNA in situ); 5 more
- cnn2: (Pharyngula:Prim-5, RNA in situ) PMID:16317011; (Pharyngula:Prim-15, RNA in situ) PMID:16317011
- sb:cb166: (Segmentation:20-25 somites, RNA in situ); (Pharyngula:Prim-25, RNA in situ); 3 more
- zpax1: (Adult, RT-PCR) PMID:24465396
- nrip1a: (Pharyngula:Prim-25, RNA in situ); (Pharyngula:Prim-5, RNA in situ); 3 more
- e2f5: (Pharyngula:Prim-5, RNA in situ); (Segmentation:26+ somites, RNA in situ); 2 more
- fgfr2 (fibroblast growth factor receptor 2): (Pharyngula:Prim-25, RNA in situ); (Pharyngula:Prim-15, RNA in situ)
- syt2b: (Larval:Protruding-mouth, immunohistochemistry) PMID:26343454
- ppp1r13ba: (Segmentation:26+ somites, RNA in situ); (Segmentation:20-25 somites, RNA in situ); 1 more
- col6a4a (collagen, type VI, alpha 4a): (Pharyngula:Prim-5, RNA in situ); (Segmentation:26+ somites, RNA in situ); 1 more
- hmgn1b: (Pharyngula:Prim-5, RNA in situ) PMID:22196729
- slc4a2b: (Pharyngula:High-pec, RNA in situ); (Hatching:Long-pec, RNA in situ)
- lbx1b (ladybird homeobox 1b): (Pharyngula:Prim-5, RNA in situ); (Pharyngula:Prim-15, RNA in situ); 6 more
- cnrip1b: (Hatching:Long-pec, RNA in situ) PMID:28687732; (Pharyngula:Prim-5, RNA in situ) PMID:28687732
- btbd6b: (Segmentation:26+ somites, RNA in situ); (Pharyngula:Prim-5, RNA in situ); 1 more
- isl2b: (Pharyngula:High-pec, RNA in situ); (Segmentation:26+ somites, RNA in situ); 5 more
- cntn2 (contactin 2): (Pharyngula:High-pec, RNA in situ); (Segmentation:26+ somites, RNA in situ); 9 more
- draxina: (Pharyngula:Prim-5, RNA in situ) PMID:22265871; (Pharyngula:Prim-25, RNA in situ) PMID:22265871
- ppargc1a: (Pharyngula:Prim-25, RNA in situ); (Pharyngula:Prim-15, RNA in situ)
- ccdc40: (Segmentation:20-25 somites, RNA in situ); (Segmentation:26+ somites, RNA in situ); 1 more
- slitrk5a: (Larval:Protruding-mouth, RNA in situ) PMID:24123428
- her4.1: (Pharyngula:Prim-5, RNA in situ) PMID:29276941; (Larval:Protruding-mouth, RNA in situ) PMID:18627107
- coxfa4b: (Pharyngula:Prim-5, RNA in situ); (Segmentation:20-25 somites, RNA in situ); 1 more
- otpb: (Segmentation:20-25 somites, RNA in situ); (Pharyngula:Prim-5, RNA in situ); 5 more
- ywhaqb: (Pharyngula:Prim-5, RNA in situ) PMID:17127101
- dusp1: (Pharyngula:Prim-25, RNA in situ); (Pharyngula:Prim-5, RNA in situ); 5 more
- chrna7a: (Larval:Day 6, RNA in situ) PMID:32948826; (Pharyngula:Prim-5, RNA in situ) PMID:32948826; 1 more
- st6gal2a: (Hatching:Long-pec, RNA in situ) PMID:20855889; (Pharyngula:Prim-25, RNA in situ) PMID:20855889; 1 more
- st8sia1: (Pharyngula:Prim-25, RNA in situ) PMID:18642128; (Pharyngula:Prim-5, RNA in situ) PMID:18642128
- wu:fq27a10: (Larval:Protruding-mouth, RNA in situ)
- gnmt: (Hatching:Long-pec, RNA in situ) PMID:19158429; (Pharyngula:High-pec, RNA in situ) PMID:19158429; 3 more
- olfm2a: (Pharyngula:Prim-15, RNA in situ); (Pharyngula:Prim-25, RNA in situ)
- id:ibd2170: (Pharyngula:Prim-5, RNA in situ)
- meis2b: (Hatching:Long-pec, RNA in situ); (Segmentation:26+ somites, RNA in situ); 6 more
- nell2b: (Larval:Day 5, RNA in situ) PMID:35691514
- ypel3: (Hatching:Long-pec, RNA in situ) PMID:32544203; (Pharyngula:Prim-5, RNA in situ) PMID:32544203
- appl2: (Pharyngula:Prim-15, RNA in situ) PMID:18455989
- dbx1a: (Pharyngula:Prim-5, RNA in situ) PMID:19176587; (Hatching:Long-pec, RNA in situ) PMID:17994542; 3 more
- rerea: (Pharyngula:Prim-5, RNA in situ) PMID:17576618; (Pharyngula:Prim-15, RNA in situ) PMID:17576618; 1 more
- clic4: (Pharyngula:Prim-5, RNA in situ); (Pharyngula:Prim-25, RNA in situ); 3 more
- crabp1a: (Larval:Protruding-mouth, RNA in situ) PMID:19166982; (Hatching:Long-pec, RNA in situ) PMID:19166982
- tenm1: (Hatching:Long-pec, RNA in situ) PMID:34388204; (Larval:Day 4, RNA in situ) PMID:34388204
- col12a1a: (Hatching:Long-pec, immunohistochemistry) PMID:18983916; (Larval:Protruding-mouth, immunohistochemistry) PMID:18983916; 3 more
- rab11bb (RAB11B, member RAS oncogene family, b): (Segmentation:20-25 somites, RNA in situ); (Pharyngula:Prim-5, RNA in situ) PMID:31884948; 3 more
- fbrsl1: (Hatching:Long-pec, RNA in situ) PMID:28626003
- cdr2l: (Segmentation:20-25 somites, RNA in situ); (Pharyngula:Prim-5, RNA in situ); 1 more
- exoc1l: (Segmentation:26+ somites, RNA in situ); (Segmentation:20-25 somites, RNA in situ); 1 more
- col7a1l: (Pharyngula:Prim-5, RNA in situ); (Segmentation:26+ somites, RNA in situ); 3 more
- pxylp1: (Segmentation:20-25 somites, RNA in situ); (Pharyngula:Prim-5, RNA in situ); 1 more
- mnx2b: (Hatching:Long-pec, RNA in situ) PMID:23754985
- mbpa: (Larval:Day 5, immunohistochemistry) PMID:16581508; (Larval:Day 5, immunohistochemistry) PMID:17331725; 23 more
- msh6: (Segmentation:26+ somites, RNA in situ); (Pharyngula:Prim-5, RNA in situ); 1 more
- adcyap1r1a: (Adult, RT-PCR) PMID:31031705
- chrna3 (cholinergic receptor, nicotinic, alpha 3): (Larval:Protruding-mouth, RNA in situ) PMID:32948826; (Larval:Day 6, RNA in situ) PMID:32948826; 2 more
- gja1b: (Larval:Day 5, RNA in situ); (Hatching:Long-pec, RNA in situ) PMID:32312952; 2 more
- irx1a: (Pharyngula:Prim-5, RNA in situ) PMID:15497138; (Pharyngula:Prim-5, RNA in situ) PMID:16217788
- hes1 (hes family bHLH transcription factor 1): (Segmentation:26+ somites, RNA in situ); (Pharyngula:Prim-25, RNA in situ); 5 more
- ap3b1a (adaptor related protein complex 3 subunit beta 1a): (Segmentation:26+ somites, RNA in situ); (Pharyngula:Prim-25, RNA in situ); 3 more

Structure: spinal cord
Identifier: ZFA:0000075
Synonyms: medulla spinalis
Parent terms: is a anatomical entity; is a cavitated compound organ; part of central nervous system
Child terms with annotated genes: dorsal funiculus (2); lateral funiculus (2); ventral funiculus (5); dorsal horn spinal cord (7); ventral horn spinal cord (6); spinal cord interneuron (88); floor plate spinal cord region (35); central canal (19); lateral wall spinal cord (1); roof plate spinal cord region (7); spinal neuromere (1); spinal nerve root (6)
